Organism: Homo sapiens
Source: TFLink, small- and large-scale evidence

Targets (50):
- ARL4A (ARF like GTPase 4A)
- ATP6V0E2 (ATPase H+ transporting V0 subunit e2)
- ATP9B (ATPase phospholipid transporting 9B)
- BAHCC1 (BAH domain and coiled-coil containing 1)
- BMP3 (bone morphogenetic protein 3)
- C19orf47 (chromosome 19 open reading frame 47)
- CAMK2N1 (calcium/calmodulin dependent protein kinase II inhibitor 1)
- CAMKK1 (calcium/calmodulin dependent protein kinase kinase 1)
- CAPNS1 (calpain small subunit 1)
- CDC42BPA (CDC42 binding protein kinase alpha)
- CDKN3 (cyclin dependent kinase inhibitor 3)
- CILK1 (ciliogenesis associated kinase 1)
- CLK3 (CDC like kinase 3)
- DUSP15 (dual specificity phosphatase 15)
- FAM111B (FAM111 trypsin like peptidase B)
- FCHSD2 (FCH and double SH3 domains 2)
- FOXA2 (forkhead box A2)
- IFNGR1 (interferon gamma receptor 1)
- INTS3 (integrator complex subunit 3)
- ISLR2 (immunoglobulin superfamily containing leucine rich repeat 2)
- KNSTRN (kinetochore localized astrin (SPAG5) binding protein)
- KSR2 (kinase suppressor of ras 2)
- MBOAT1 (membrane bound glycerophospholipid O-acyltransferase 1)
- MCCC2 (methylcrotonyl-CoA carboxylase subunit 2)
- MGST3 (microsomal glutathione S-transferase 3)
- MORN3 (MORN repeat containing 3)
- NAXE (NAD(P)HX epimerase)
- NBN (nibrin)
- NCOA3 (nuclear receptor coactivator 3)
- NECAP2 (NECAP endocytosis associated 2)
- NIBAN3 (niban apoptosis regulator 3)
- PARP2 (poly(ADP-ribose) polymerase 2)
- PLD3 (phospholipase D family member 3)
- PLEKHG5 (pleckstrin homology and RhoGEF domain containing G5)
- RGCC (regulator of cell cycle)
- SART3 (spliceosome associated factor 3, U4/U6 recycling protein)
- SCGB1D2 (secretoglobin family 1D member 2)
- SLC9A1 (solute carrier family 9 member A1)
- SMG7 (SMG7 nonsense mediated mRNA decay factor)
- SNIP1 (Smad nuclear interacting protein 1)
- STAT6 (signal transducer and activator of transcription 6)
- SVIP (small VCP interacting protein)
- TAF1A (TATA-box binding protein associated factor, RNA polymerase I subunit A)
- TEDC2 (tubulin epsilon and delta complex 2)
- THAP8 (THAP domain containing 8)
- TMEFF2 (transmembrane protein with EGF like and two follistatin like domains 2)
- TRAK1 (trafficking kinesin protein 1)
- UQCC6 (ubiquinol-cytochrome c reductase complex assembly factor 6)
- WDR62 (WD repeat domain 62)
- XXYLT1 (xyloside xylosyltransferase 1)

Transcription factor: ZNF548 (zinc finger protein 548)
